Organism: Homo sapiens
Source: Harmonizome dataset NURSA Protein-Protein Interactions
Set type: interacting protein
Association: protein-protein associations by co-occurrence of proteins in complexes recovered using IP-MS
Measurement: protein complex by immuno-precipitation followed by mass spectrometry

Genes (5):
- PRPH (peripherin)
- MVP (major vault protein)
- BAG2 (BAG cochaperone 2)
- RFC1 (replication factor C subunit 1)
- RPL23AP5 (ribosomal protein L23a pseudogene 5)

Gene list: TUBA1A
tubulin, alpha 1a. Microtubules of the eukaryotic cytoskeleton perform essential and diverse functions and are composed of a heterodimer of alpha and beta tubulins. The genes encoding these microtubule constituents belong to the tubulin superfamily, which is composed of six distinct families. Genes from the alpha, beta and gamma tubulin families are found in all eukaryotes. The alpha and beta tubulins represent the major components of microtubules, while gamma tubulin plays a critical role in the nucleation of microtubule assembly. There are multiple alpha and beta tubulin genes, which are highly conserved among species. This gene encodes alpha tubulin and is highly similar to the mouse and rat Tuba1 genes. Northern blotting studies have shown that the gene expression is predominantly found in morphologically differentiated neurologic cells. This gene is one of three alpha-tubulin genes in a cluster on chromosome 12q. Mutations in this gene cause lissencephaly type 3 (LIS3) - a neurological condition characterized by microcephaly, mental retardation, and early-onset epilepsy and caused by defective neuronal migration. Alternative splicing results in multiple transcript variants encoding distinct isoforms. [provided by RefSeq, Jul 2012] (NCBI Entrez Gene Database, 7846)
Link: http://www.ncbi.nlm.nih.gov/gene/7846
